Organism: Homo sapiens
Source: miEAA, GO Annotations indirect mature

microRNAs (10):
- hsa-miR-100-5p
- hsa-miR-148b-3p
- hsa-miR-155-5p
- hsa-miR-181a-5p
- hsa-miR-4261
- hsa-miR-484
- hsa-miR-548av-3p
- hsa-miR-548g-3p
- hsa-miR-615-3p
- hsa-miR-875-3p

microRNA set: regulation of rDNA heterochromatin formation (GO:0061187)
